# cysteine-type peptidase activity (GO:0008234)

Organism: Saccharomyces cerevisiae
Source: YeastEnrichr library GO Molecular Function 2018
Set type: genes annotated to a Gene Ontology molecular function

Genes (10):
ULP2, SNO4, RIM13, HSP33, LAP3, HSP32, RCE1, ULP1, ESP1, UBP15
